Organism: Mus musculus
Source: CellMarker 2.0
Tissue: Vein
Condition: normal

Marker genes (13):
- Mfsd2a (MFSD2 lysolipid transporter A, lysophospholipid): experiment (PMID 33375813)
- Slc2a1 (solute carrier family 2 (facilitated glucose transporter), member 1): reported as Glut1; experiment (PMID 33375813)
- Tfrc (transferrin receptor): experiment (PMID 33375813)
- Slc40a1 (solute carrier family 40 (iron-regulated transporter), member 1): experiment (PMID 33375813)
- Sl16a1: experiment (PMID 33375813)
- Slco1a4 (solute carrier organic anion transporter family, member 1a4): experiment (PMID 33375813)
- Cldn5 (claudin 5): experiment (PMID 33375813)
- Abcb1a (ATP-binding cassette, sub-family B member 1A): experiment (PMID 33375813)
- Nrp2 (neuropilin 2): experiment (PMID 33375813)
- Slc16a1 (solute carrier family 16 (monocarboxylic acid transporters), member 1): experiment (PMID 33375813)
- Slc38a5 (solute carrier family 38, member 5): experiment (PMID 33375813)
- Slc1a1 (solute carrier family 1 (neuronal/epithelial high affinity glutamate transporter, system Xag), member 1): experiment (PMID 33375813)
- Slco1c1 (solute carrier organic anion transporter family, member 1c1): experiment (PMID 33375813)

Cell type: Pericyte, Vein
Cell Ontology: CL:0000669
Papers: Single-Cell Analysis of Blood-Brain Barrier Response to Pericyte Loss. Circulation research 2020 (PMID 33375813)
